# discrete subaortic stenosis

Organism: Xenopus tropicalis
Source: Alliance of Genome Resources disease annotations
Evidence codes: IEA electronic annotation

A type of constriction that is caused by the presence of a fibrous ring (discrete type) below the AORTIC VALVE, anywhere between the aortic valve and the MITRAL VALVE. It is characterized by restricted outflow from the LEFT VENTRICLE into the AORTA.

Associated genes (1):
- fads2 (fatty acid desaturase 2): implicated via orthology, IEA based on Fads2 (Rno)

Identifier: DOID:5804
Synonyms: discrete subaortic stenoses
Parent terms: is a subvalvular aortic stenosis
